Transcription factor: KLF12 (KLF transcription factor 12)
Species: Homo sapiens
Database: ChEA3 tissue library, lymphatic
Content: genes co-expressed with the factor in samples of this tissue

Co-expressed genes (300):
IPCEF1, ARHGAP15, RAPGEF6, C16orf54, RP11-705C15.2, HACD4, SCML4, RTKN2, GIMAP2, CBLB, PTPN4, HELZ, TSPAN32, LATS1, SPN, GPR174, BMAL1, SCYL3, KLHL28, TRGV9, ATAD2B, PTPN22, FLT3LG, MGAT4A, EMP3,
STK38, PIGM, INPP4B, EMBP1, TBC1D31, BIN2, TRGC1, OR7M1P, IFITM1, WDFY2, IL2RG, RABGAP1L, RUNX2, ZNF81, STK26, LCP2, RBL2, GIT2, IL27RA, RP11-402J7.2, C5orf58, COL4A4, FAM217B, SNX20, TIAM1,
TSPYL4, FGD3, PTGDR, SLFN12L, RP11-217O12.1, FAM120B, KLRB1, CEP83, NLRC3, SLA, SH2D1B, RARG, CEP43, ARHGEF6, GALC, XCL2, BCAS2P2, TRGV10, TRDC, ARHGAP9, FXYD5, TMEM229B, TESPA1, MAML1, GPR68,
RAB37, KIT, ATF7IP2, CD47, NCOA2, SLC4A10, CD200R1, KCTD7, ZBTB16, XCL1, CRACR2A, ZFP36L1, MLLT3, CASS4, EFCAB8, MYNN, LST1, BORCS5, CAPN12, KDM4C, KB-1396H2.2, C11orf21, PLCXD2, CALHM2, SPINK2,
LDHAL6CP, RASA2, TRAF3IP3, TNFSF14, SLC25A40, MPZL3, ASTE1, DRC2, PDE6G, TES, BCAS1, PAG1, TXK, RPL31P33, CELF2, PIK3CD, ERN1, RGL4, SENP7, IFITM2, TNFSF11, IL23R, KLRC4-KLRK1, GATA3, ELAPOR1,
CCR6, IL18RAP, KLRF2, MARCHF6, JMY, ABHD13, SMAP1, ABHD15, TMIGD2, BTN3A2, CD96, TTLL10, EEF1A1P3, C11orf65, EMSY, TMEM106B, EPHA4, PTPN7, BTBD9, GREM1, LTA4H, PREX1, YWHAEP7, SCAPER, LCK,
EEF1DP3, N4BP2, RPS6KA3, TLDC2, MAML2, DAZAP2, MEI1, RASSF5, IFNL1, STN1, CBLL1, ST8SIA1, VRK3, RP11-526D8.11, ZKSCAN8, AHI1, TADA1, SH3GL1P1, FAM169A, RP11-452D12.1, ING3, LPAL2, SP4, B3GNT7, NCALD,
RCBTB2, IST1, LEPROTL1, HEATR5B, EFHC2, TOX, S100A4, ARL14EP, PRAM1, PROSER1, SHPRH, UBE3B, IL16, TEC, CENPC, MAPRE2, PRKCQ, JAML, RNF125, VWA5A, NOL4L, TNFRSF4, SKAP1, SSBP2, MBNL1,
SACM1L, PTPRCAP, ARMC2, LIF, ARHGDIB, PRR5, CACNA2D4, LIN52, USP8, NABP1, AC092881.1, IL4I1, ENPP1, CDC42SE1, TPP2, PRRG3, AQR, UBXN2B, SNAI3, CDC14A, ZNF764, STK17B, UBAC2, LRTM1, ZMYM5,
LEKR1, RP3-497J21.1, ANKRD44, GIMAP7, MSX2P1, TRBC1, CD300LF, CASP2, KRT86, AP004289.2, ATF7IP, INPP4A, CORO2A, RP11-694O4.1, ZNF688, R3HCC1L, PCDH9, PARP11, WBP1LP1, YWHAZ, SLC7A6, ACSBG1, KAT7, GPR171, PRH1,
RP11-254B13.4, RP11-204C16.4, ASB8, ZBED4, MYOG, CFAP251, TUBGCP4, ZNF75D, NEMP2, SLC16A7, PLD6, ZBTB8OSP1, DDHD1, SPATA4, HIF3A, AC000367.1, MTMR8, CLIC3, CRLF3, MTND5P2, ARID4B, ZNF302, ERAP1, RP11-16E23.4, EML4,
GIMAP6, STK10, ANKRD12, ZNG1E, DHX35, BCLAF1, SF3A3P2, INPP5B, RPA1, NHERF1, IL1R1, SENP5, ABCA2, AC002310.13, MAFF, TRGC2, RNFT1, AC006509.7, CD244, MTCYBP3, HECTD4, KCNJ2, KRT83, PLEKHF1, KLLN
